Transcription factor: IRF1 (interferon regulatory factor 1)
Species: Homo sapiens
Database: ChEA3 tissue library, endocrine glands
Content: genes co-expressed with the factor in samples of this tissue

Co-expressed genes (300):
GBP5, NLRC5, CIITA, PTPRCAP, TRAF3IP3, TRBC1, RP11-1094M14.8, HLA-F, CD2, UBASH3A, TIGIT, UBD, IL2RB, CCR5, GZMK, RP11-686D22.10, CXCL9, CD8A, RASAL3, IGKV1D-39, IGHV1-3, PDCD1, CD37, ARHGAP30, TRBC2,
TAP1, GZMA, GBP4, ZAP70, HLA-DOA, OR2I1, HLA-DPB1, CTLA4, IGKV3-20, HLA-DRA, CD3E, IGHG4, CORO1A, HLA-DPA1, CARMIL2, IGKV3-11, IGHG3, IGHJ3P, CD3D, CXorf65, SIT1, TRBJ1-6, IGHV3-30, B2M, DTHD1,
IL2RG, TRGC2, TOMM20P2, IGKV1-39, IGHM, IGKV1-12, BTN3A1, CCR2, C2, CD5, SH2D1A, IGHV3-53, CCL4, PTPRC, IL10RA, BIRC3, LCK, SAMD9L, TRBJ1-5, IGKV4-1, TRIM22, IL16, CD79B, TRBV4-1, HLA-DQA1,
LTB, ADAMDEC1, CD7, TRBV19, CR2, IGKV1-5, HLA-E, IGLV2-11, ATP2A3, IGHV4-59, FCRL4, HLA-B, IGHV3-21, TRBJ1-4, TYMP, TRBV9, ITGB2, GPR174, APOL1, MS4A1, RTP5, IGHV1OR15-9, IGLV3-1, ITGAL, WIPF1,
EVL, IGLV4-69, TRAV12-1, E2F3P1, IKZF1, IGKC, IGHV3-11, CXCR6, TRBJ1-3, CXCL13, IGKV1-16, IGKV6-21, IGHV3-23, MYO1G, IGKJ5, IGKV2-28, TRGC1, LILRB1, IGLV2-14, IGHJ1, TRBV20-1, CH17-224D4.1, TRAV8-6, IGHV3-33, APOL3,
CD8B, IL12RB1, IGKV1-27, HLA-DQB1, TRGV10, IGHV1-67, IGHV2-26, IGHV3-48, ADGRG5, IGHV1-45, HLA-DOB, SLAMF8, CD247, NAPSB, TRAV3, FAM30B, HLA-DMA, IGHV3-74, JCHAIN, CTSS, CCL19, FTH1P22, IGHG1, TRBV18, CD19,
TRBV2, IGLV2-8, IGLV9-49, CD74, IGHV3-7, BTN3A3, IGKV1-33, FPR3, TOR3A, HCLS1, IGHV1-18, CXCL11, DOCK2, IGHV1-69-2, CSF2RB, GBP1, IGHV3-6, IGKV1-6, IGKV2D-30, IGLV8-61, TRBV3-1, CLEC2D, RP11-294C11.5, CH17-60O17.7, HLA-C,
EVI2B, ACP5, APOL6, TRAV22, IGKJ3, TRAV23DV6, IGKV1-9, TRAC, IGKV6D-21, IGHV4-39, TBC1D10C, IGLC2, TRBV30, IGHV4-4, IGKV2D-28, RGS13, IGHJ4, HLA-DRB1, TRBV29-1, NKG7, PARP12, CTSK, TRAV29DV5, IGHV7-34-1, FAM30C,
OLR1, KLRB1, FCRL3, TRBJ1-2, TMC8, IGLV7-43, LCP1, IGKV1D-16, RP11-402J7.2, TFEC, P2RY10, IGHV3-38, ARHGAP45, TRAV5, CXCR3, IGHV3-66, MAP4K1, TRDV1, INPP5D, IGLV1-47, NCF1C, STK10, IGHV1OR15-4, RP11-361C13.1, IGHJ5,
CD79A, GZMH, ITGB7, PTGDR, TAP2, IGHV1-46, SERPINA9, IGHV2-5, CTSE, IRF9, STAP1, FCAMR, IGHV1-69, IGKV1D-8, IGHV5-78, RSAD2, IGLJ1, PIM2, IFI30, CH17-224D4.2, IGLC1, IGKV2-24, LILRB4, FCRL6, GAPT,
TRAV2, SLAMF6, OAS2, IGHV1-2, IGLL5, ARHGAP9, MYO1F, IGHV3-15, IGKV3D-20, TRAV38-2DV8, CD6, IGLV3-21, S1PR4, XAF1, TRBV6-2, IGKV1-8, GFI1, IGHV3-62, C1S, CPNE5, IGKV1D-37, IGKV1-17, OLA1P2, CD52, TESPA1,
TRIM69, PIK3AP1, STAT1, DGKA, IGHV1OR15-1, RP11-294C11.4, TNFSF14, TRAV41, LCP2, IGHV3OR15-7, AL135787.1, ANKS4B, FYRD1, FCMR, WAS, AKNA, IGLV1-50, AC009286.1, HLA-DMB, IGHV3-63, AC233755.2, RP11-114G11.3, IGKV3-15, C1QA, IGLV2-5
